Relations of Homo sapiens TARS1 in curated interaction databases, through Pathway Commons

TARS1 interacts with AAR2 (BioGRID) [PMID 28515276]; AARSD1 (BioGRID) [PMID 26344197]; ACE2 (BioGRID) [PMID 36057605]; AGR2 (BioGRID) [PMID 30575818]; AHNAK (BioGRID) [PMID 26344197]; AIMP1 (BioGRID) [PMID 33961781]; APEH (BioGRID) [PMID 22863883]; ARF6 (IntAct) [PMID 17353931]; ARHGAP24 (BioGRID) [PMID 36168627]; ARL10 (BioGRID) [PMID 35844135]; ATF1 (BioGRID) [PMID 26344197]; ATG101 (IntAct/BioGRID) [PMID 20562859]; AURKA (BioGRID) [PMID 22939629, 26344197]; BAP1 (BioGRID) [PMID 35446349]; BCAR3 (IntAct/BioGRID) [PMID 17353931]; BIRC3 (BioGRID) [PMID 30948266]; BRCA1 (BioGRID) [PMID 22990118, 26831064]; BRD4 (BioGRID) [PMID 31239290, 32416067]; C7orf25 (IntAct/BioGRID) [PMID 25416956]; CCDC102B (IntAct/BioGRID) [PMID 28514442]; CCNF (BioGRID) [PMID 36114006]; CCT5 (BioGRID) [PMID 22939629]; CDC34 (BioGRID) [PMID 29564676]; CDK2 (BioGRID) [PMID 21319273]; CFTR (IntAct) [PMID 36012204].
TARS1 interacts with CHEK1 (BioGRID) [PMID 26344197]; CHMP4C (BioGRID) [PMID 31586073]; CIAO1 (BioGRID) [PMID 37689310]; CORO1B (BioGRID) [PMID 22863883]; CORO1C (BioGRID) [PMID 22863883]; CUL1 (IntAct/BioGRID) [PMID 21145461]; CUL3 (IntAct/BioGRID) [PMID 21145461, 35563538]; CUL7 (BioGRID) [PMID 24711643]; DCP2 (BioGRID) [PMID 24778252]; DDA1 (IntAct/BioGRID) [PMID 20562859]; DNAJA2 (BioGRID) [PMID 33957083]; DNAJB2 (BioGRID) [PMID 33957083]; DNAJC7 (BioGRID) [PMID 33957083]; DSCR9 (IntAct) [PMID 35914814]; DVL2 (BioGRID) [PMID 22863883]; EEF2 (BioGRID) [PMID 22939629]; EFTUD2 (BioGRID) [PMID 28515276]; EGFR (BioGRID) [PMID 24797263]; EHD1 (BioGRID) [PMID 35831314]; EIF2AK4 (BioGRID) [PMID 26344197]; EIF4E2 (IntAct/BioGRID) [PMID 28514442]; ELF3 (IntAct/BioGRID) [PMID 17353931]; FAM114A1 (BioGRID) [PMID 22863883]; FARSA (BioGRID) [PMID 26344197]; FARSB (BioGRID) [PMID 26344197].
TARS1 interacts with FBXW7 (BioGRID) [PMID 29346117]; FHOD1 (BioGRID) [PMID 26344197]; FN1 (IntAct/BioGRID) [PMID 19738201]; FUS (BioGRID) [PMID 26344197]; GARS1 (BioGRID) [PMID 26344197]; GBF1 (BioGRID) [PMID 31519766]; GFPT1 (BioGRID) [PMID 26344197]; GPC1 (BioGRID) [PMID 27576135]; HARS1 (HPRD) [PMID 8049265]; HDAC2 (BioGRID) [PMID 30737378]; HDAC5 (BioGRID) [PMID 21081666]; HLA-B (IntAct/BioGRID) [PMID 17353931]; HNF1A (BIND) [PMID 14988562]; HNF4A (BIND) [PMID 14988562]; HNRNPD (BioGRID) [PMID 26344197]; HSF1 (BioGRID) [PMID 36339263]; HSPB1 (IntAct/BioGRID) [PMID 25277244]; HULC (BioGRID) [PMID 32572027]; HUWE1 (BioGRID) [PMID 25147182]; IKBKE (IntAct) [PMID 17353931]; ISG15 (BioGRID) [PMID 16009940]; ITGA4 (BioGRID) [PMID 22623428]; JUN (IntAct) [PMID 25609649]; JUP (BioGRID) [PMID 27684187]; KBTBD4 (BioGRID) [PMID 33417871].
TARS1 interacts with LGALS9 (BioGRID) [PMID 31995728]; LINC01554 (BioGRID) [PMID 30809309]; LMBR1L (BioGRID) [PMID 31073040]; LRRK2 (IntAct/BioGRID) [PMID 31046837]; MAP3K7 (IntAct/BioGRID) [PMID 32707033]; MAPT (IntAct) [PMID 35063084]; MCC (IntAct/BioGRID) [PMID 17353931]; MCM2 (BioGRID) [PMID 25963833]; MOB3C (BioGRID) [PMID 37536630]; MYC (BioGRID) [PMID 29467282]; MYLK (IntAct/BioGRID) [PMID 32707033]; MYLK4 (IntAct/BioGRID) [PMID 32707033]; NAA50 (BioGRID) [PMID 26344197]; NDN (IntAct/BioGRID) [PMID 32529326]; NDRG1 (IntAct/BioGRID/HPRD) [PMID 17220478]; NEDD8 (IntAct) [PMID 18274552]; NIBAN2 (BioGRID) [PMID 22863883]; NIPSNAP2 (IntAct/BioGRID) [PMID 20562859]; NTRK1 (BioGRID) [PMID 25921289]; NUDC (BioGRID) [PMID 22863883]; OPTN (IntAct) [PMID 32814053]; OTUB1 (IntAct) [PMID 26752685]; PAPOLA (BioGRID) [PMID 22863883]; PARP1 (BioGRID) [PMID 35013556]; PCDH7 (BioGRID) [PMID 36762613].
TARS1 interacts with PFN1 (BioGRID) [PMID 34079125]; PIK3C2A (IntAct/BioGRID) [PMID 20562859]; PLEKHA4 (BioGRID) [PMID 31091453]; PML (BioGRID) [PMID 34795231]; PREP (BioGRID) [PMID 22939629]; PRKAB1 (IntAct) [PMID 17353931]; PRKAG1 (IntAct/BioGRID) [PMID 20562859]; PRKAG2 (IntAct/BioGRID) [PMID 20562859]; PRKCZ (IntAct/BioGRID) [PMID 32707033]; PRKN (BioGRID) [PMID 32929329, 35256949, 35509820]; PTGES3L-AARSD1 (BioGRID) [PMID 26344197]; PUF60 (BioGRID) [PMID 22863883]; RBM39 (BioGRID) [PMID 28302793]; RECQL4 (BioGRID) [PMID 29229926]; RIPK4 (IntAct/BioGRID) [PMID 26972000]; RMC1 (IntAct/BioGRID) [PMID 33144569]; RNF2 (BioGRID) [PMID 24457600]; RPL4 (BioGRID) [PMID 22939629]; RPLP0P6 (BioGRID) [PMID 22939629]; RPS27A (BioGRID) [PMID 22939629]; SAR1B (BioGRID) [PMID 35271311]; SARS1 (BioGRID) [PMID 22939629, 26344197]; SARS2 (BioGRID) [PMID 26344197]; SENP3 (BioGRID) [PMID 26511642]; SET (BioGRID) [PMID 22863883].
TARS1 interacts with SFPQ (BioGRID) [PMID 26344197]; SNU13 (BioGRID) [PMID 26344197]; STIP1 (BioGRID) [PMID 33239621]; SULT1B1 (IntAct) [PMID 32814053]; TARBP1 (BioGRID) [PMID 26344197]; TARS3 (IntAct/BioGRID) [PMID 25416956, 32296183]; TFCP2 (BioGRID) [PMID 31501420]; TOMM34 (BioGRID) [PMID 26344197]; TP53 (BioGRID) [PMID 32807901]; TPD52L2 (BioGRID) [PMID 26344197]; TRAF6 (IntAct/BioGRID) [PMID 17353931]; TRIM14 (BioGRID) [PMID 29053956]; TRIM25 (BioGRID) [PMID 29117863]; TRIM33 (BioGRID) [PMID 36261009]; TRIM67 (BioGRID) [PMID 36215168]; UBA5 (IntAct/BioGRID) [PMID 20562859]; UBLCP1 (BioGRID) [PMID 26344197]; UFL1 (BioGRID) [PMID 32807901]; UGP2 (BioGRID) [PMID 22863883]; VCAM1 (IntAct/BioGRID) [PMID 19738201, 22623428]; VHL (IntAct/BioGRID) [PMID 17353931]; VIRMA (BioGRID) [PMID 29507755]; VPS26A (BioGRID) [PMID 22863883]; WWOX (BioGRID) [PMID 30619736]; YAP1 (BioGRID) [PMID 31501420].
TARS1 interacts with ZRANB1 (BioGRID) [PMID 35944360]; ZYX (BioGRID) [PMID 22863883].